Organism: Homo sapiens
Source: miEAA, SM2miR mature

microRNAs (3):
hsa-miR-125b-5p, hsa-miR-128-3p, hsa-miR-9-5p

microRNA set: Iron-sulfates and Aluminum-sulfates
